Organism: Pseudomonas aeruginosa PAO1
Source: Gene Ontology annotations
Aspect: biological process
Evidence codes: IBA biological aspect of ancestor

Genes annotated directly (2):
- rplB (50S ribosomal protein L2): involved in, IBA
- rplF (50S ribosomal protein L6): involved in, IBA

Further genes annotated to more specific terms (6):
efp, frr, PA0868, PA3990, PA4672, PA4840

GO term: cytoplasmic translation
The chemical reactions and pathways resulting in the formation of a protein in the cytoplasm. This is a ribosome-mediated process in which the information in messenger RNA (mRNA) is used to specify the sequence of amino acids in the protein.
Identifier: GO:0002181
Parent terms: is a translation
Child terms with annotated genes: cytoplasmic translational elongation (4); cytoplasmic translational initiation (1); cytoplasmic translational termination (1)
